Organism: Danio rerio
Source: Gene Ontology annotations
Aspect: biological process
Evidence codes: IBA biological aspect of ancestor; IEA electronic annotation; ISS sequence or structural similarity

Genes annotated directly (7):
- flvcr2a: involved in, IEA
- flvcr2b: involved in, IEA
- slc25a48 (solute carrier family 25 member 48): involved in, ISS
- slc44a4 (solute carrier family 44 member 4): involved in, ISS; IBA
- slc5a7a (solute carrier family 5 member 7a): involved in, IEA
- slc5a7b: involved in, IBA
- zgc:63569 (zgc:63569): involved in, ISS

GO term: choline transport
The directed movement of choline into, out of or within a cell, or between cells, by means of some agent such as a transporter or pore. Choline (2-hydroxyethyltrimethylammonium) is an amino alcohol that occurs widely in living organisms as a constituent of certain types of phospholipids and in the neurotransmitter acetylcholine.
Identifier: GO:0015871
Parent terms: is a nitrogen compound transport
